Set: Activation of Rac
Species: Homo sapiens
Database: Harmonizome dataset Reactome Pathways
Link: http://www.reactome.org/PathwayBrowser/#/R-HSA-428540
Set type: pathway
Association: protein-pathway associations from curated pathways
Measurement: association by literature curation

Genes (14):
- PAK5 (p21 (RAC1) activated kinase 5)
- RAC1 (Rac family small GTPase 1)
- ROBO1 (roundabout guidance receptor 1)
- PAK3 (p21 (RAC1) activated kinase 3)
- PAK1 (p21 (RAC1) activated kinase 1)
- PAK4 (p21 (RAC1) activated kinase 4)
- SLIT2 (slit guidance ligand 2)
- SOS2 (SOS Ras/Rho guanine nucleotide exchange factor 2)
- SOS1 (SOS Ras/Rac guanine nucleotide exchange factor 1)
- PAK2 (p21 (RAC1) activated kinase 2)
- GPC1 (glypican 1)
- NCK2 (NCK adaptor protein 2)
- NCK1 (NCK adaptor protein 1)
- PAK6 (p21 (RAC1) activated kinase 6)
